Reactome 2022
Organism: Homo sapiens
Source: Enrichr
Each entry lists genes taking part in a curated pathway.

XRCC5, XRCC6, SGIP1, XRCC4, PSIP1, BANF1, LIG4, HMGA1 (2-LTR Circle Formation R-HSA-164843)
ADIPOQ, STK11, PRKAA2, MLXIPL, PRKAG2, ADIPOR1, ADIPOR2, PRKAB2 (AMPK Inhibits chREBP Transcriptional Activity R-HSA-163680)
OGG1, PNKP, XRCC1, LRIG3, POLG2, NEIL2, NEIL1 (APEX1-Independent Resolution Of AP Sites Via Single Nucleotide Replacement Pathway R-HSA-5649702)
PPIA, APOBEC3G, SGIP1, PSIP1, BANF1, HMGA1 (APOBEC3G Mediated Resistance To HIV-1 R-HSA-180689)
RAP1A, NTRK1, YWHAB, CRK, KIDINS220, BRAF, NGF (ARMS-mediated Activation R-HSA-170984)
GUK1, MAPDA, ADH1A, PCK1, NT5C2 (Abacavir Metabolism R-HSA-2161541)
ABCB1, SLC22A1, SLC22A3, SLC22A2, ABCG2 (Abacavir Transmembrane Transport R-HSA-2161517)
KCNMB1, KCNMA1, CHRNA10, CHRNA9, KCNN2 (Acetylcholine Inhibits Contraction Of Outer Hair Cells R-HSA-9667769)
IZUMO4, IZUMO3, CD9, IZUMO2, IZUMO1, ACR (Acrosome Reaction And Sperm:Oocyte Membrane Binding R-HSA-1300645)
NTRK2, CDK5, CDK5R1, RNASE1, TIAM1 (Activated NTRK2 Signals Thru CDK5 R-HSA-9032845)
NTRK2, SRC, GRIN2B, FYN, DOCK3, RNASE1 (Activated NTRK2 Signals Thru FYN R-HSA-9032500)
NTRK2, PIGU, PIK3R1, PIK3CA, NTF4, GRB2 (Activated NTRK2 Signals Thru PI3K R-HSA-9028335)
NTRK2, NRAS, SHC1, NTF4, HRAS, GRB2, SOS1 (Activated NTRK2 Signals Thru RAS R-HSA-9026519)
NTRK3, SRC, IRS1, PIK3R1, PIK3CA, NTF3 (Activated NTRK3 Signals Thru PI3K R-HSA-9603381)
NRAS, NTRK3, SHC1, NTF3, HRAS, GRB2, SOS1 (Activated NTRK3 Signals Thru RAS R-HSA-9034864)
C4B, C5, HNRNPC, C4A, CFB, C3 (Activation Of C3 And C5 R-HSA-174577)
NEK9, CCNB2, CCNB1, PLK1, NEK6, NEK7, CDK1 (Activation Of NIMA Kinases NEK9, NEK6, NEK7 R-HSA-2980767)
TFDP1, TFDP2, E2F1, PMAIP1, TP53 (Activation Of NOXA And Translocation To Mitochondria R-HSA-111448)
CAMK1, CAMKK1, CAMKK2, RNASE1, ARHGEF7, GIT1, CALM1 (Activation Of RAC1 Downstream Of NMDARs R-HSA-9619229)
NTRK2, ADCYAP1, NTRK1, ADORA2A, NGF, ADCYAP1R1 (Activation Of TRKA Receptors R-HSA-187015)
CASP9, APAF1, CASP7, XIAP, CASP3, CYCS (Activation Of Caspases Thru Apoptosome-Mediated Cleavage R-HSA-111459)
HADHB, TAFAZZIN, HADHA, PLA2G4A, PLA2G6, LCLAT1 (Acyl Chain Remodeling Of CL R-HSA-1482798)
DGAT2, AWAT2, DGAT1, MGLL, PNPLA2, DGAT2L6, PNPLA3 (Acyl Chain Remodeling Of DAG And TAG R-HSA-1482883)
PRSS2, CD4, DEFA5, DEFA6, DEFA4, PRSS3, LOC124904439, TSPAN32 (Alpha-defensins R-HSA-1462054)
SLC25A17, ALDH3A2, SLC27A2, PHYH, PECR, KRTAP11-1 (Alpha-oxidation Of Phytanate R-HSA-389599)
BMP1, LAMB3, COL7A1, LAMA4, TLL2, LAMC2, TLL1 (Anchoring Fibril Formation R-HSA-2214320)
DAGLA, ABHD12, DAGLB, ABHD6, MGLL (Arachidonate Production From DAG R-HSA-426048)
ARNT2, HSP90AB1, PTGES3, AHRR, MIA3, AHR, AURKAIP1 (Aryl Hydrocarbon Receptor Signaling R-HSA-8937144)
ACE2, VCP, CTSL, TMPRSS2, HOXC13 (Attachment And Entry R-HSA-9678110)
PIGT, PIGS, PGAP1, PIGU, PIGK, GPAA1, PLAUR (Attachment Of GPI Anchor To uPAR R-HSA-162791)
NGFR, RHOA, RTN4, ARHGDIA, MAG, MCF2, OMG, LINGO1 (Axonal Growth Inhibition (RHOA Activation) R-HSA-193634)
ACSM3, ACSM6, ECHS1, HADH, ACADS (Beta Oxidation Of butanoyl-CoA To acetyl-CoA R-HSA-77352)
HADHB, MECR, ACADM, HADHA, ECHS1, HADH (Beta Oxidation Of decanoyl-CoA To octanoyl-CoA-CoA R-HSA-77346)
HADHB, HADHA, ECHS1, HADH, ACADS (Beta Oxidation Of hexanoyl-CoA To butanoyl-CoA R-HSA-77350)
HADHB, ACADL, HADHA, ECHS1, HADH (Beta Oxidation Of lauroyl-CoA To decanoyl-CoA-CoA R-HSA-77310)
HADHB, ACADM, HADHA, ECHS1, HADH (Beta Oxidation Of octanoyl-CoA To hexanoyl-CoA R-HSA-77348)
PPIA, CD4, CXCR4, SGIP1, CCR5, LOC124904439 (Binding And Entry Of HIV Virion R-HSA-173107)
LEF1, TCF7L2, TCF7L1, CTNNB1, MYC, AXIN2, TCF7, RUNX3 (Binding Of TCF/LEF:CTNNB1 To Target Gene Promoters R-HSA-4411364)
HPGD, GPX4, ALOX5, ALOX15, LTA4H (Biosynthesis Of E-series 18(S)-resolvins R-HSA-9018896)
HPGD, GPX4, ALOX5, ALOX15, LTA4H, PTGS2 (Biosynthesis Of EPA-derived SPMs R-HSA-9018679)
